Organism: Homo sapiens
Source: ChEA3 tissue library, circulatory
Content: genes co-expressed with the factor in samples of this tissue

Co-expressed genes (300):
C3orf80, GLIS1, AMIGO2, AZIN2, FXYD4, FAM133A, ALKAL2, CDKN2B, CLDN14, GLIPR2, IFI27L2, CELA1, FBXL22, RP11-421K23.1, SERP2, LGMN, PLPP1, DLEU7, HMGB3P7, UBE2V1P8, WI2-2334D6.1, ATP5MGP5, RP11-115N12.1, KCNE2, ZSWIM2,
DNAI7, IFT20, MYRFL, UNC50, GLI1, TPST1, ACTA2, RPL23AP93, RP1-96H9.5, UQCRHP2, FBLN5, IBSP, IGHV3-35, AC090774.2, TCP10L3, SUGCT, NCR3, SNAI1, DLGAP2, RP11-23B5.2, GUCY2D, SEC63P2, CTD-2396E7.7, UPK3A, CTD-2552B11.3,
RP11-767C6.1, PITX2, AC009502.1, POLR3GP2, CTD-2207L17.1, MTND1P5, XRCC4, IL20, RP11-361M10.4, OR13D1, TRAV4, RPL7P53, PRELID2P1, B3GNTL1P1, RP11-91J3.1, RPRM, RP3-365I19.2, RP11-134L4.2, TBC1D19, RP11-119J18.1, CTBP2P1, RNASE3, RASL11A, IZUMO3, AURKC,
CALY, LIPT2, PPIAL4C, AC103563.2, IGHV1OR15-1, RP11-294C11.4, ELL2P2, CHRNB1, FAM170B, TRAJ34, OCSTAMP, RP11-804M7.2, RP11-440D17.6, IL26, CTB-161J7.1, NDUFAF4P1, RP1-90J20.10, FTLP19, AC008984.6, GPR68, RP11-456P18.2, TOMM20P2, C5orf46, NF1P2, TRIM80P,
SPHAR, RP11-32B5.1, RP4-810F7.1, OR6C75, LL22NC03-24A12.9, EFHC2, AL139333.1, MTND6P11, PLEKHA3P1, LLPAC-136A2.1, RP11-366I13.3, DNAJC12, CCL23, NHLH2, RP11-293F5.8, CNMD, OR7E7P, MAP3K7CL, CLCA3P, RIIAD1, LGALS13, SPAG6, EIF4A3P1, RP11-290L1.7, RP11-479A21.1,
RP11-506B6.5, RP11-696F10.1, TUBBP11, USP9YP34, SLC27A2, DAZL, UBE3AP2, OR7E10P, IGLV2-28, RP11-618K16.4, TRBV20-1, PRPH, AQP10, IGHVII-74-1, POM121L3P, RASL11B, PTS, RP11-848D3.4, BOLA3P3, CLLU1-AS1, KIR3DL2, RPL7P51, AC010184.1, MUCL1, NDUFA5P5,
XXBAC-BPG34I8.3, ICAM3, CFAP144P2, DCLK3, RAET1M, HAPLN4, PFN1P4, USF1P1, ATOX1, CTD-3148I10.9, RP11-38C17.1, RPS2P1, PTGER1, OR7E38P, CHIT1, ATP2B2, ANKRD20A17P, RP4-591B8.2, CDK15, RP11-139K1.2, AMD1P3, C3P1, AC008850.3, RBP5, RP11-136H13.2,
AGAP12P, CNN1, CHCHD2P4, GADD45A, TRAV39, UNC5B, TSACC, TBX3, DNAJC19P9, PCOTH, AMD1P2, PYDC1, AC017104.4, GAS6, INSM1, TMEM26, FOXS1, CTA-714B7.4, EMILIN1, GKN1, NKAIN4, RP11-221H10.1, RP6-43L17.1, KIF26B, RP4-595K12.2,
GET1, SELENOM, SPON2, CHAC1, CCNP, SIM2, CAGE1, AC011380.8, OR7E158P, RP11-794C22.2, HSD17B6, TRDC, THEM7P, CTD-3051L14.14, MSRB2, RP11-496I2.4, CLEC18B, TRAPPC2P2, TSHZ3, OR7E41P, TRAV20, MEPE, DNAJB1, CSDC2, RP11-274M17.2,
XYLT1, ZNHIT1P1, CCNHP1, CTC-550M4.1, FTLP1, RBMY2BP, RPS15AP6, TM6SF2, RP11-757F18.3, IGFLR1, CYB5R1, TRAV33, VWA1, OSCAR, TSEN15P1, CD14, SLC38A4, RP11-95M15.2, KLHL21, LSM3P5, SPATA9, CIMAP1C, GCK, ATP6V1B1, ADIRF,
C11orf98P1, RAB39B, KRTAP3-2, RAB32, FSTL3, AC110620.1, FTH1P15, ADAM12, NTF3, RP11-925D8.3, SYTL5, QSOX1, RPLP1P11, TMEM190, FZD7, IL10RB, AP003419.11, RBMX2P3, PODNL1, RP11-1079J22.1, DNAAF8, MMP23B, CLTCL1, TRIM61, TGFBI,
SDHAF3, DCLK2, ZNF101P1, IAH1, PIH1D2, DHRSX, CHCHD6, AC109638.1, MRC2, PDE6G, LYZL4, RP1-152L7.9, ATP6V1D, ACTG2, CREB3, FAM177A1P1, RP11-422P24.9, PRRX2, RPL29P19, C8orf48, RXFP1, LRP12, SRSF10P1, RXFP2, TMEM243

Transcription factor: ISL2 (ISL LIM homeobox 2)
